Exosome (RNase complex)
Homo sapiens, Enrichr library Jensen COMPARTMENTS

Set type: proteins located in a subcellular compartment
Resource: http://compartments.jensenlab.org/

Genes (18):
GTPBP1 EXOSC5 EXOSC6 MPHOSPH6 EXOSC4 EXOSC1 EXOSC7 EXOSC3 EXOSC10 CARHSP1 DIS3L DIS3L2 PNPT1 EXOSC2 DIS3 EXOSC9 SUPV3L1 EXOSC8
